Organism: Xenopus laevis
Source: Alliance of Genome Resources disease annotations
Evidence codes: IEA electronic annotation

Associated genes (2):
- dab1.L (Dab, reelin signal transducer, homolog 1 L homeolog): implicated via orthology, IEA based on DAB1 (Hsa)
- dab1.S (Dab, reelin signal transducer, homolog 1 S homeolog): implicated via orthology, IEA based on DAB1 (Hsa)

Disease: spinocerebellar ataxia 37
An autosomal dominant cerebellar ataxia that is characterized by progressive ataxia and dysarthria, presenting in mid-adulthood, and has material basis in mutation to the DAB1 gene.
Identifier: DOID:0050984
Synonyms: SCA37; spinocerebellar ataxia type 37
Parent terms: is a autosomal dominant cerebellar ataxia
